Organism: Homo sapiens
Source: GeneSigDB
Tissue: Lung
Study organism: Human
Platform: Custom cDNA Array
Source paper: PMID 12036940, Table21

Genes (37):
RPL22, ABI2, NCAM1, PA2G4, RRH, PCGF5, SLC25A20, SIGLEC5, HIBADH, CNST, CAMSAP1, CHTOP, B3GALT4, GIPC1, SEPHS1, RPP25L, NDUFS4, TINF2, LPAR2, DSTN, RAB4A, DNAJB12, GORASP1, GTF2A2, SEC11A,
PARK7, ASB1, COQ6, CYP2D6, NOP53, FAM217A, MCTS1, BUD31, ITGA2B, ABT1, ATP8B1, RDH11

Signature: Lung_Miura02_45genes
Table 2. Forty-five genes that classify smokers and nonsmokers and the information of genomic imbalance *If the minimal region and the percentage of genomic imbalance involvement were known  they were written in the parentheses. The data of references 37 and 38 was analyzed with adenocarcinomas only. The data of references 18   40 41 42 43   45   47   and 48 was analyzed with LOH analysis with polymorphic markers. The data of references 19   37   38   and 46 was analyzed with comparative genomic hybridization. 
